Compound: 2-HYDROXYETHYL ACRYLATE
Species: Homo sapiens
Database: DSigDB
Evidence: PubChem bioassay activity

Targets (2):
- ESR1 (estrogen receptor 1): Potency 48.5577 uM
- NFE2L2 (NFE2 like bZIP transcription factor 2): Ratio Potency (uM) 6.44276 uM; Ratio Potency (uM) 11.296 uM; Potency 37.578 uM
